BL4797 (XPO6)
Homo sapiens, Harmonizome dataset NURSA Protein Complexes

Set type: protein complex
Association: protein-protein complex associations by identification of protein in complex recovered using IP-MS
Measurement: protein complex by immuno-precipitation followed by mass spectrometry

Genes (28):
- HSPA6 (heat shock protein family A (Hsp70) member 6)
- LMNA (lamin A/C)
- SEC31A (SEC31 homolog A, COPII component)
- TUBA3E (tubulin alpha 3e)
- DNHD1 (dynein heavy chain domain 1)
- TUBB2A (tubulin beta 2A class IIa)
- HSPA8 (heat shock protein family A (Hsp70) member 8)
- XPO6 (exportin 6)
- MT-ND5 (mitochondrially encoded NADH dehydrogenase 5)
- PLEKHM1 (pleckstrin homology and RUN domain containing M1)
- MIA3 (MIA SH3 domain ER export factor 3)
- FHL3 (four and a half LIM domains 3)
- HSPA5 (heat shock protein family A (Hsp70) member 5)
- LINGO4 (leucine rich repeat and Ig domain containing 4)
- KCNK5 (potassium two pore domain channel subfamily K member 5)
- RGS22 (regulator of G protein signaling 22)
- PSMB3 (proteasome 20S subunit beta 3)
- DNAH1 (dynein axonemal heavy chain 1)
- RBM6 (RNA binding motif protein 6)
- FLNA (filamin A)
- RCOR1 (REST corepressor 1)
- H2BC10 (H2B clustered histone 10)
- ZSCAN25 (zinc finger and SCAN domain containing 25)
- TMPRSS15 (transmembrane serine protease 15)
- RBBP7 (RB binding protein 7, chromatin remodeling factor)
- GLI1 (GLI family zinc finger 1)
- DLST (dihydrolipoamide S-succinyltransferase)
- CFAP410 (cilia and flagella associated protein 410)
